Organism: Homo sapiens
Source: Rat Genome Database disease ontology annotations
Evidence codes: IAGP association of genotype and phenotype

Genes annotated directly (1):
- CANT1 (calcium activated nucleotidase 1): IAGP from OMIM; IAGP from ClinVar PMID:21037275; IAGP from ClinVar PMID:25741868

Disease: multiple epiphyseal dysplasia 7
A multiple epiphyseal dysplasia that has material basis in homozygous mutation in the CANT1 gene on chromosome 17q25.
Identifier: DOID:0070302
Synonyms: EDM7
Parent terms: is a autosomal recessive disease; is a multiple epiphyseal dysplasia
